Dengue virus 3 Singapore/8120/1995: curated Gene Ontology annotations
Source: UniProt-GOA
Evidence codes: ISS sequence or structural similarity

symbiont-mediated activation of host autophagy (biological process, GO:0039520)
- Q5UB51 (Genome polyprotein): involved in, ISS

extracellular region (cellular component, GO:0005576)
- Q5UB51: located in, ISS

host cell cytoplasm (cellular component, GO:0030430)
- Q5UB51: located in, ISS

host cell endoplasmic reticulum membrane (cellular component, GO:0044167)
- Q5UB51: located in, ISS

host cell mitochondrion (cellular component, GO:0033650)
- Q5UB51: located in, ISS

host cell nucleus (cellular component, GO:0042025)
- Q5UB51: located in, ISS

virion membrane (cellular component, GO:0055036)
- Q5UB51: located in, ISS
